Organism: Caenorhabditis elegans
Source: WormEnrichr library Coexpression Predicted GO Molecular Function 2018
Set type: genes predicted for the term from their co-expression with genes already linked to it

Genes (120):
acr-8, aqp-7, asb-2, asd-2, atf-4, atgp-1, blmp-1, C18B2.5, cah-4, cal-5, ccb-1, ccch-1, cdk-14, cest-16, clip-1, cnb-1, cpna-1, csq-1, dlk-1, eat-16, egl-15, egl-19, egl-30, egl-44, eps-8,
exc-7, F11E6.8, F22E12.1, F35H10.10, F43B10.1, F54D1.6, fos-1, fut-8, gar-3, gid-2, got-1.2, gpa-17, gsa-1, gsnl-1, hex-2, inx-1, inx-13, inx-5, inx-6, ipp-5, ketn-1, kgb-1, kin-2, kin-29, kin-36,
klp-3, kvs-5, let-756, lev-1, lev-11, lin-1, mca-2, mct-4, mec-2, mlck-1, mlk-1, mrp-1, mup-2, mvk-1, myo-3, nac-3, nhl-1, nhr-3, nhx-2, nkb-3, ost-1, pat-4, pept-1, pitp-1, plc-1,
ptb-1, ptp-4A2, rcan-1, rfip-1, rrc-1, saeg-1, scpl-1, sdha-1, sem-4, set-30, slc-25A10, sma-5, soc-2, sup-12, svh-2, tag-343, tax-6, tmc-2, tnt-3, tnt-4, tpa-1, trak-1, twk-18, twk-31, twk-8,
unc-15, unc-36, unc-43, unc-49, unc-68, unc-82, unc-87, unc-89, unc-96, unc-97, unc-98, vha-11, vha-12, vha-13, vha-14, vha-5, wah-1, ZC190.4, zipt-13, zyx-1

Gene set: tropomyosin binding (GO:0005523)
